Organism: Mus musculus
Source: Enrichr library TargetScan microRNA 2017
Set type: predicted targets of a microRNA
Resource: http://www.targetscan.org/

Genes (1324):
Aak1, Aars2, Loricrin, Abcb9, Abcd2, Abr, Acer2, Acsl1, Acsl6, Actn2, Acvr1c, Acvr2a, Adam22, Adamts19, Adamts2, Adamts3, Adamts8, Adcy1, Adcy9, Adgrd1, Adgrf3, Adipoq, Adm2, Adnp, Adrb3,
Aff1, Aff2, Aff4, Agap2, Ago4, Agpat3, Agpat5, Agxt2, Aifm2, Aim2, Ak4, Akt3, Aldh5a1, Alg2, Alpk3, ALPP, Alx4, Amfr, Amot, Angel1, Ank3, Ankfy1, Ankmy2, Ankrd1, Ankrd23,
Ankrd28, Ankrd33b, Ankrd34c, Ankrd6, Ano6, Ano7, Anxa6, Apba1, Apbb1, Apobec4, Apold1, Appl1, Aqp11, Aqp4, Arhgap27, Arhgap28, Arhgap29, Arhgdia, Arhgef12, Arhgef15, Arhgef38, Arhgef6, Arl2, Arl5b, Arl8b,
Armc1, Arpp19, Arsg, Artn, Asb15, Asgr1, Atg16l1, Atp13a3, Atp1b2, Atp6v1e1, Atp8a1, Atp8b2, Atp8b4, Atrnl1, Atxn1, Atxn7l3b, B3gnt7, Bach1, Bag5, Banf2, Basp1, Bcat1, Bcl11a, Bcl2l10, Bcl2l11,
Bcl2l2, Bclaf1, Bend4, Best2, Bgn, Birc6, Bloc1s6, Bmp6, Bmp8a, Bmpr1b, Bmpr2, Bnip3l, Bola1, Bpnt2, Bptf, Brca1, Bsdc1, Btg2, C11ORF45, C11ORF57, C11ORF84, C14ORF119, C14ORF28, C15ORF54, C18ORF25,
C19ORF12, C1galt1, C1ORF116, C1ORF226, C1ql4, C1qtnf1, C1qtnf7, C21ORF91, C22ORF39, C2ORF40, C2ORF68, C2ORF88, C4ORF46, C5ORF56, C6ORF120, C8ORF34, C9ORF152, C9ORF3, C9ORF78, Cacna1e, Cacnb4, Cadm2, Cadps2, Calhm3, Calm1,
Calm3, Camk2d, Capn1, Caprin1, Carf, Carns1, Cask, Casp2, Catsper1, Cav1, Cbfa2t2, Cbfa2t3, Cbll1, Cbln3, Cbs, Cbx2, Ccdc39, Ccdc47, Ccdc88c, Ccdc93, Ccl2, Ccl22, Ccm2l, Ccnd2, Ccnj,
Ccr7, Cd200, Cd59a, Cd84, Cd93, Cda, Cdc34, Cdc50b, Cdc73, Cdip1, Cdk12, Cdk16, Cdkn1b, Cdv3, Cdx1, Cdyl, Celf2, Celf6, Cenpp, Cep350, Cep63, Cers3, Cert1, CES3, Cfap44,
Cfap57, Cfap65, Cfap97, Cftr, Chd6, Chdh, Cherp, Chic1, Chordc1, Chrd, Chrna4, Chrnb2, Clcn5, Cldn2, Clec12b, Clic5, Clk4, Cltrn, Cnot1, Cnr1, Coasy, Cog4, Cog5, Col12a1, Col14a1,
Col1a1, Col1a2, Col24a1, Col3a1, Col4a4, Corin, Coro2b, Coro7, Cpeb3, Cpm, Cramp1, Creb3l2, Crip2, Crispld1, Crnkl1, Crtam, Cs, Csrp1, Ctps2, Ctxn1, Ctxn2, Cul5, Cxcl12, CXORF36, CXORF38,
Cyb561d1, Cyp19a1, Cyp26b1, CYP2B6, CYP4A11, Cyth3, D630045J12Rik, Dagla, DAZ1, DAZ2, DAZ3, DAZ4, Dazl, Dcaf15, DCAF16, Dcdc2a, Dchs2, Dcp1a, Dctn3, Dcun1d5, Ddhd1, Ddx19a, Ddx19b, Dennd4a, Dennd6a,
Derl3, DGCR6L, Dgcr8, Dgkq, Dhdds, Dhtkd1, Diaph3, Dicer1, Dio2, Dip2a, Disc1, Dkk1, Dlg2, Dlgap2, Dlst, Dmbx1, Dmtn, Dnah17, Dnai4, Dnajc18, Dnajc8, Dnm3, Doc2a, Dock10, Dock3,
Dock8, Dok6, Dot1l, Dpp4, Dpyd, Dstn, Dstyk, Dydc2, Ebf1, Eda, Edc3, Ednrb, Eea1, Eef2k, Eeig1, Efcab14, Efcab5, Efna2, Eid1, Eif1ad, Eif1ax, Eif2ak1, Eif2s1, Eif4ebp2, Elavl1,
Elf4, Elf5, Elk4, Elmod3, Elovl1, Elovl5, Elp3, Emb, Enah, Enam, Eno4, Entpd6, Eny2, Hlf, Epb41l4b, Epc2, Epha3, Epha4, Epha7, Epn3, Eps15, Erbb4, Erc1, Ercc4, Ereg,
Erg, Erlin2, Ermn, Espl1, Etv3, Evi2b, Exoc5, Exph5, Extl3, Eya4, Ezh2, F9, Fads2, Fam131b, Fam135a, Fam135b, Fam13c, Fam168a, Fam177a, Fam221a, Fam222b, Farp1, Fasl, Fas, Fate1,
Faxc, Fbln7, Fbn1, Fbxl18, Fbxo27, Fcmr, Fgd1, Fgd4, Fgf12, Fgf14, Fgfbp3, Fhdc1, Fhl5, Fkbp9, Fmnl2, Fnbp1, Fndc3a, Fnip1, Foxk1, Foxm1, Foxn1, Foxn3, Foxo1, Foxp2, Foxred1,
Fras1, Frmd4b, Fscn3, Fxn, Fyco1, Fzd3, Gabbr2, Gabra2, Gabrb1, Gadl1, GAGE1, Galnt15, Galnt7, Gan, Ganab, Ganc, Gap43, Garem2, Garin4, Gart, Gas7, Gata6, Gatad2b, Gatc, Gca,
Gclc, Gcnt4, Gdf11, Gfpt1, Gins3, Gipc3, Git1, Gjb3, Gls, Gltp, Gm39501, Gmeb2, Gnal, Gnl3l, Gnpda2, Golga3, Gosr2, Gpat3, Gpcpd1, Gpr156, Gpr26, Gpr37l1, Gpr62, Gpx7, Grhl1,
Gria1, Grk3, Grpel2, Gtpbp1, Gucy1a1, Gucy2c, Gusb, Habp4, Hand1, Hcar1, Hcar2, HCAR3, Hcn3, Hcn4, Hdac9, Hdx, Heca, Hectd1, Hecw2, Hemk1, Hepacam, Hephl1, Hic2, Hid1, Hif1an,
HLA-DMA, Hlx, Hmga1, Hmga2, Hnf4g, Hnrnph3, Cpd, Hook1, Hook2, Hook3, Hoxa4, Hoxa5, Hoxa7, Hoxa9, Hoxb6, Hoxb7, Hoxb8, Hoxc8, Hs6st3, Hsd3b7, Hyal1, Hycc2, Ier2, Iffo2, IFNW1,
Igdcc4, Igf1, Igf2, Igf2bp1, Igf2bp3, Iglon5, Igsf9b, Ihh, Ikzf2, Ikzf4, Il13ra1, Il17a, Il1rap, Il2rg, Il33, Il36rn, Il4ra, Il7, Ing5, Inka2, Insm2, Ints6l, Iqschfp, Irak1, Irf1,
Isg20l2, Itga2, Itgal, Itm2b, Itpkb, Iyd, Jade1, Jazf1, Jdp2, Jph4, Kat2b, Kat7, Katnbl1, Kcna3, Kcnab1, Kcnc1, Kcne3, Kcnip2, Kcnip3, Kcnj1, Kcnj11, Kcnk15, Kcnk3, Kcnma1, Kcnq2,
Kcnq3, Kcnq5, Kctd10, Kctd17, Kctd21, Kctd4, Kdm1b, Kdm5a, KIAA0040, KIAA0754, KIAA1107, KIAA1147, Kif11, Kif1b, Kif21b, Kif22, Kif3a, Klf13, Klf3, Klf8, Klhdc8a, Klhl30, Klhl31, Klhl32, Klhl4,
Klhl6, Klk5, Klrd1, Kmt5a, Knstrn, Kpna1, Krt71, Krt85, Ktn1, Lama4, Lamc1, Lamp2, Lamtor4, Larp4, Lasp1, Lclat1, Lcor, Lcorl, Lctl, Dld, Limk2, Lin28a, Lin28b, Liph, Lipt2,
Lman1, Lmln, Lmx1b, Lpp, Lratd1, Lratd2, Lrig2, Lrit3, Lrp1b, Lrp2bp, Lrp4, Lrrc4b, Lrrc73, Lrrfip2, Lrrtm3, Lta, Ltn1, Lxn, Lynx1, Lyrm1, Bap1, Magi2, Magt1, Man1a, Man2a2,
Map1b, Map2k5, Map3k1, Map3k2, Map3k7, Map3k7cl, Map4k3, Map7, Map9, Mapk1, Mapk1ip1l, Mapt, Marchf7, Masp1, Mast3, Mblac2, Mbnl3, Mccc2, MCF2L2, Mcfd2, Mcu, Mcur1, Mdfic, Mdga1, Mecp2,
Med13, Med22, Medag, Megf9, Mfrp, Mfsd1, Mga, Mgat4a, Mgll, Mgrn1, Mib1, Micu3, Mid2, Mief1, Mier3, Mindy2, Mipol1, Mlf1, Mllt6, Mmaa, Mmp24, Mmp8, Mob1b, Mgat1, Mon1b,
Mon2, Moxd1, Pfn2, Mphosph8, Mpig6b, Mpl, Mpzl1, Mpzl2, Mrpl19, Mrpl2, Mrpl37, Mrps27, Ms4a1, Ms4a8a, Mtfr1, Mtmr7, Mucl3, Mybl1, Myo5a, Myocd, Naa16, Naa38, Nabp1, Nags, Nanos1,
Nap1l1, Nap1l2, Napg, Nat14, NAT16, Natd1, Ncam1, Ncdn, Nck2, Ncoa3, Ncor2, Ncs1, Ndst1, Ndst3, Necab2, Nedd4l, Nefl, Nek9, Nell2, Nes, Neto1, Neurod1, Neurod4, Neurog3, Nexmif,
Nfatc3, Nfib, Nfyb, Nherf1, Nhs, Ninj2, Nipal3, Nipal4, Nlgn1, Nlrc5, Nlrp4e, Nme4, Nmnat3, Nmt2, Nnt, Nod2, Nox4, Npas3, Npr3, Nptx1, Npy1r, Npy2r, Nr1d2, Nr2c2, Nr2e3,
Nrarp, Nras, Nrk, Nrxn1, Nsd2, Nt5dc3, Ntrk2, Nucks1, Nufip2, Nup50, Nxpe3, Nynrin, Obscn, Obsl1, Ocln, Olfml2b, Onecut2, Opcml, Oprk1, Oprl1, Or51e1, Osbpl8, Osmr, Otud3, Otud7b,
Otulin, Otx1, Oxct1, P2ry12, Pacrgl, Paip1, Paip2b, Pakap, Pald1, Papolg, Pard3, Pard6b, Parp1, Parp14, Parp8, Pax7, Pax8, Pbx1, Pbx3, pc, Pcdh19, Pcdh7, Pcdhb9, Pced1b, Pcp4l1,
Pcyt1b, Pdcd2, Pde12, Pde3b, Pde4dip, Pde5a, Pdgfa, Pdgfra, Pdk3, Pdk4, Pdlim5, Pdpk1, Pdpr, Pear1, Peg10, Peg3, Peli3, Pex13, Pex16, Pfkfb1, Pfkfb2, Pgp, Pgr, Phactr2, Phc2,
Phc3, Phf19, Phf20, Phf21a, Phf24, Phf3, Phf6, Pi4kb, Pigq, Pik3c2a, Pkhd1, Pkia, Pla2g3, Plagl2, Plcxd3, Pld1, Plekha1, Plekha8, Plekhg4, Plekhg5, Plekhh2, Plekhm3, Pln, Plpp6, Plscr4,
Plxna2, Plxnd1, Pm20d2, Pnck, Pnkd, Pnma3, Pnpo, Podnl1, Pofut1, Poldip2, Polr1a, Polr1d, Polrmt, Pom121, POM121C, Pomt2, Ppara, Ppif, Ppm1d, Ppm1h, Ppm1l, Ppp1r11, Ppp1r12b, Ppp1r15b, Ppp1r16a,
Ppp1r16b, Ppp1r3d, Ppp1r42, Ppp1r7, Ppp1r9a, Ppp6r2, Prc1, Prdm15, Prdm16, Prdm8, Primpol, Prkaa2, Prkag3, Prkca, Prkcb, Prkce, Prlr, Prmt5, Prps1, Prpsap2, Prr29, Prrg1, Prtg, Psd2, Pstpip2,
Ptar1, Ptger4, Ptges, Ptpn14, Ptprg, Ptprh, Qki, Rab11fip1, Rab11fip3, Rab11fip4, Rab17, Rab31, Rab39b, Rab3b, Rab4a, Rab6b, Rad23b, Rag1, Ranbp10, Ranbp2, Rap2b, Rapgef5, Rasgef1c, Rasgrp1, Rasgrp4,
Rassf3, Rbm26, Rbm47, Rbms2, Rbms3, Rbpms, Rcan2, Rcc2, Rdh8, Rdx, Reps2, Retreg1, Rgl2, Rgs5, Rgs6, Rhobtb3, Rictor, Rims3, Riok3, Rlim, Rmdn3, Rmnd5a, RNASE7, Zfp36, Rnf169,
Rnf187, Rnf217, Rnf38, Rnf5, Rock1, Rpe, Rpgrip1l, Rps6ka2, Rps6ka6, Rs1, Rspo2, Rsu1, Rtkn2, Rtl6, Rubcn, Rxfp2, S100a2, Samd5, Samd8, Sap30l, Sarm1, Sash3, Saxo2, Saysd1, Scara5,
Scel, Scgb2a2, Schip1, Scml4, Scn5a, Scrt1, Scrt2, Scube3, Sdc3, Sdcbp, Sec62, Secisbp2l, Sel1l, Selenoo, Selenot, Sema3a, Sema5a, Sla, Septin11, Septin6, Serpinb9, Setd1b, Setdb2, Sfmbt1, Sftpa1,
Sfxn5, Sgcd, Sgcg, Sh2d4a, Sh3glb1, Sh3tc2, Shb, Shisa3, Shoc2, Shprh, Sigmar1, Sik1, Sin3a, Sir2l1, Sirt1, Ski, Sla2, Slain2, Slamf6, Slc16a3, Slc17a6, Slc1a3, Slc20a2, Slc22a15, Slc23a1,
Slc24a2, Slc24a4, Slc25a22, Slc25a24, Slc25a29, Slc25a30, Slc25a35, Slc25a42, Slc26a4, Slc26a9, Slc29a3, Slc31a1, Slc35a5, Slc35c1, Slc35f4, Slc35g1, Slc38a1, Slc39a2, Slc43a2, Slc44a3, Slc44a5, Slc46a3, Slc4a10, Slc4a7, Slc5a1,
Slc66a1, Slc6a17, Slc6a4, Slc7a11, Slc7a1, Slc7a2, Slc7a8, Slc8a2, Slc9a2, Slc9a6, Slco2a1, Smad2, Smad4, Smad6, Smad9, Smarcc1, Smarce1, Smc1a, Smtnl2, Snapc2, Snph, Snx1, Snx13, Snx16, Snx18, Snx24,
Soat1, Soat2, Socs4, Socs5, Sord, Sox11, Sox12, Sp6, Spdya, Specc1, Spns3, Spon1, Sppl3, Spred1, Spta1, Sptlc3, Srp14, Srp19, Srrm4, Srsf6, Ssh1, Sspn, Ssr1, St6gal2, St6galnac3,
St8sia3, Stard4, Stard7, Stard8, Stat2, Stc2, Stk35, Stk36, Stk38l, Stom, Stra6, Stx17, Stx1b, Sub1, Sugct, Sulf1, Sv2b, Swt1, Syncrip, Synj1, Synpo2l, Syt1, Syt9, Tafa5, Tanc2,
Taok1, Tapt1, Tbc1d24, Tbc1d2b, Tbc1d8b, Tbcd, Tbx4, Tceanc, Tcf7, Tchh, Tdrkh, Tead1, Tedc2, Tenm1, Tet1, Tet2, Tex261, Tex36, Tfap2b, Tgfbr1, Tgfbr3, Thsd4, Tifa, Tigit, Timm9,
Tktl1, Tlk1, Tln1, Tm7sf3, Tm9sf2, Tmc2, Tmco4, Tmed10, Tmem121b, Tmem132b, Tmem151b, TMEM155, Tmem18, Tmem181a, Tmem182, Tmem185b, Tmem192, Tmem204, Tmem214, Tmem215, Tmem225, Tmem245, Tmem26, Tmem33, Tmem65,
Tmem81, Tmod2, Tmprss2, Tmprss4, Tmtc3, Tmx1, Tnfaip2, Tnfaip8l3, Tnfrsf4, Tnfsf4, Tnpo2, Tom1l2, Tomm34, Tor1aip2, Tox3, TP53BP2, Tpbg, Tpm1, Tppp, Tprg1, Trabd, Tram2, Trank1, Trappc11, Treml4,
Trerf1, Trhde, Trim13, Trim23, Trim33, Trim36, Trim47, Trim9, Triqk, Trir, Trpm3, Trpm6, Trps1, Tsc1, Tsc22d3, Tsen34, Tsfm, Tspan11, Tspan12, Tspan13, Tspan14, Tspan18, Tstd1, TTC30A, Ttpa,
Tulp4, Tusc1, Tusc2, Tvp23b, TVP23C, Txndc12, Tyw5, Ube2b, Ube2f, Ube2g2, Ube2h, Ube2l3, Ube3b, Ubqln2, Ubxn10, Ufl1, Ufm1, Uhrf2, Ulk3, Uqcrb, Usf3, Usp15, Usp25, Usp27x, Usp31,
Vamp4, Vangl1, Vangl2, Vash1, Vav2, Vav3, Vipr1, Virma, Vma21, Vps13b, Vps13c, Vps13d, Vps37a, Vps41, Vps53, Vsir, Vsnl1, Wasl, Wdfy1, Wdr33, Wdr37, Wdr48, Wdr89, Wnt10b, Wsb2,
Xcl1, Xkr5, Xpo7, Xylt1, Yaf2, Yipf6, Ykt6, Yod1, Ypel2, Zbtb1, Zbtb26, Zbtb33, Zbtb39, Zbtb40, Zbtb46, Zcchc14, Zcchc3, Zdbf2, Zdhhc21, Zfat, Zfp148, Zfp182, Zfp24, Pex1, Zfp276,
Zfp281, Zfp3, Zfp30, Zfp341, Zfp365, Zfp385b, Zfp512, Zfp516, Zfp609, Zfp641, Zfp652, Zfp655, Zfp664, Zfp710, Zkscan2, Zmynd11, ZNF213, ZNF25, ZNF275, ZNF606, ZNF862, Zxda, Zyg11b

Gene set: mmu-miR-196b
